L-aspartate dehydrogenase [NAD(P)+] activity
Canis lupus familiaris, Gene Ontology annotations

Catalysis of the reaction: Catalysis of the reaction: L-aspartate + NAD(P)+ + H2O = oxaloacetate + NH4+ + NADPH + H+.

Identifier: GO:0033735
Parent terms: is a amino-acid dehydrogenase [NAD(P)+] activity
Aspect: molecular function
Evidence codes: IEA electronic annotation

Genes annotated directly (1):
- ASPDH (aspartate dehydrogenase domain containing): enables, IEA
